# spermatogenic failure 79

Organism: Homo sapiens
Source: Rat Genome Database disease ontology annotations
Evidence codes: IAGP association of genotype and phenotype

A spermatogenic failure characterized by an abnormal acrosome reaction and impaired membrane potential after capacitation that has material basis in homozygous mutation in the KCNU1 gene on chromosome 8p11.23.

Genes annotated directly (1):
- KCNU1 (potassium calcium-activated channel subfamily U member 1): IAGP from ClinVar; IAGP from OMIM

Identifier: DOID:0070578
Synonyms: SPGF79
Parent terms: is a autosomal recessive disease; is a spermatogenic failure
